Kinase: PRKACB (protein kinase cAMP-activated catalytic subunit beta)
Species: Homo sapiens
Database: KEA3, GTEx.coexp library
Content: genes co-expressed with the kinase across GTEx samples

Co-expressed genes (300):
AAK1, AASDHPPT, ABI2, ACSL6, ACTL6B, ADD2, ADGRB3, AGAP1, AJAP1, AK5, AKAP11, ANK2, ANKRD34C-AS1, ANKS1B, APBA1, APBA2, APBB1, APC2, ARF3, ARHGEF9, ARL6IP1, ARNT2, ASIC1, ASIC2, ASTN1,
ATCAY, ATL1, ATP2B3, ATP6V0A1, ATP6V0E2, ATP9A, B4GAT1, BEND6, BEX1, BEX2, BEX4, BEX5, BRINP1, BRSK1, C12orf76, C2orf80, CACNG7, CADM2, CALM1, CALM2, CALM3, CAMTA1, CASD1, CASKIN1, CDH8,
CDIP1, CDK5, CDK5R1, CELF4, CELF5, CEND1, CEP15, CHRNB2, CLASP2, CLIP3, CLVS1, CNKSR2, CNTN1, CNTNAP2, CNTNAP5, CORO2B, CPNE6, CPT1C, CSMD1, CSMD2, CSMD3, CSRNP3, CTXN2, DACH2, DCLK2,
DCTN1-AS1, DCX, DLG2, DLG4, DNAJC6, DNM3, DPF1, DPP6, DPYSL2, DYNC1I1, DYNLL2, EFNB3, EFR3B, EID2B, ENOPH1, EPB41L1, ERC2, FAIM2, FAM120A2P, FAM131B, FAM168A, FAM169A, FAM234B, FBLL1, FRMPD4,
FRRS1L, FSD1, GABBR1, GABRB3, GABRG2, GAD1, GAP43, GDAP1, GDAP1L1, GDI1, GDPD1, GET1, GLRB, GNAO1, GNAZ, GNB1, GNG3, GPM6A, GPR158-AS1, GPRASP2, GPRASP3, GRIA2, GRIA3, GRIN1, GRM7,
HDHD2, HMGCLL1, HPCAL4, IDS, IGIP, INA, INPP5F, JAKMIP1, JAKMIP2, JPH4, KBTBD11, KBTBD6, KCNIP1, KCNIP4, KCNJ9, KCNQ2, KCNQ3, KIAA0319, KIAA0408, KIF1A, KIF3A, KIF3C, KIF5C, KIRREL3, KLC1,
KRT222, LANCL2, LASP1NB, LGI1, LHFPL4, LINC00641, LINC01122, LINC01963, LINC02389, LMTK3, LRRC4B, LRRC4C, LRRTM2, LRRTM3, LSAMP, MAGEE1, MAGEE2, MAP1A, MAP2, MAP7D2, MAPK10, MAPK9, MAPT, MATR3, MDGA2,
MIR9-2HG, MLLT11, MOAP1, MORN4, MRFAP1L1, MTMR7, MYO5A, MYT1L, NALCN, NALF1, NAP1L2, NAP1L3, NAP1L5, NAPB, NAPG, NCAM2, NDFIP1, NECAB1, NECAP1, NOL4, NORAD, NRG3, NRSN1, NSF, NSG2,
NYAP1, OLFM3, OMG, OPCML, PABPC1L2A, PABPC1L2B, PACSIN1, PCDHA1, PFN2, PHYHIPL, PIANP, PITHD1, PJA2, PLPPR4, PLPPR5, PNMA2, PNMA8A, PODXL2, PPFIA2, PPP2R2B, PPP2R2C, PPP3R1, PREPL, PRNP, PTPRN2,
RAB39B, RAB3A, RAB3C, RAB6A, RAB6B, RALYL, RAPGEF4-AS1, REEP2, RGS7, RIMKLA, RIPPLY2, RNFT2, RTN1, RTN3, RUNDC3B, SCAMP1, SCAMP5, SCN1A, SCN2B, SCN3A, SCOC, SEPTIN3, SERINC1, SERPINI1, SEZ6L,
SHISA7, SLC22A17, SLC24A2, SLC4A10, SLC7A14, SLC9A6, SMIM13, SMIM18, SNAP25-AS1, SNAP91, SNTG1, SORCS3, ST8SIA3, STMN2, STMN3, SULT4A1, SV2A, SVOP, SYN2, SYNGR3, SYNJ1, SYP, SYT1, SYT11, SYT3,
TAGLN3, TCEAL2, TCEAL5, TCEAL6, TCEAL7, TERF2IP, THRA, TMEFF1, TMEFF2, TMEM130, TMEM59L, TPPP, TRIM2, TSPAN7, TSPYL1, TSPYL4, TTBK1, UCHL1, VAMP2, VSTM2A, VSTM2B, WDR7, ZC3H12B, ZDHHC22, ZNF365
